Organism: Homo sapiens
Source: Harmonizome dataset TISSUES Text-mining Tissue Protein Expression Evidence Scores
Set type: tissue
Association: protein-tissue associations from automated text-mining of biomedical literature
Measurement: association by text-mining

Genes (955):
MYO7A, CDH23, ATOH1, GJB2, PCDH15, OTOF, POU4F3, SLC26A5, KCNQ4, MYO15A, TMC1, MYO6, ESPN, WHRN, NTF3, BDNF, TMC2, SLC26A4, USH1C, ATP2B2, TECTB, GJB6, CLRN1, KCNJ10, MYO1C,
TMPRSS3, PTPRQ, PJVK, TMIE, VANGL2, NOTCH1, TECTA, DNAH8, KCNMA1, NOX3, BARHL1, PLS1, KCNQ1, COCH, KCNE1, OTOG, CHRNA9, HES5, FBXO2, RPS19, NEUROG1, USH2A, MYO1E, CALB2, GRXCR1,
MCOLN3, OTOS, CASP3, CHRNA4, CALB1, PDSS1, MYO3A, CALM3, CALM2, CALM1, GSDME, P2RX2, STRC, STRCP1, PAX2, CTBP2, OCM2, ADGRV1, TRIOBP, PTPRR, GDNF, SLC12A2, POU3F4, HHLA1, SLC17A8,
DNTT, TMPRSS4, MYH15, OSCAR, JAG1, SYP, OCM, PVALB, TPRN, FOXI1, GFI1, SOX10, CHAT, SOX2, CLDN14, NF2, ATP6V1B1, ACHE, MYH14, CEACAM16, NEUROD1, HMX3, CRLF1, LOXHD1, VEZT,
JUN, OTOA, CABP4, CHRNA10, OTOR, LHFPL5, JAG2, TBC1D24, STT3A, MYO1F, BMP4, CALCA, ACTG1, TRPV4, COL4A5, SLC44A2, GJB3, GRIA4, ATP6AP1, TRPA1, WDR1, GATA3, POU4F1, SOD2, MARCHF7,
OTX1, MAPK8, EPHB3, SLITRK6, EYA4, COL11A2, SLC1A3, EPHA4, PDZD7, FCHSD1, CAPN1, USH1G, CLIC5, HCN1, ATP6V0A4, NGF, MSRB3, CSN3, CRYM, COL11A2P1, DLL1, SYBU, FGFR3, OTOP1, GRXCR2,
DNAJC5B, BSND, CASP9, FZD3, FSCN1, NES, AQP2, FZD6, EYA1, HSPA4, RDX, GLB1, SMPX, ENDOG, ARTN, FGF20, AQP4, NGFR, NTF4, CELSR1, EIF4G2, BSN, PRICKLE2, EPS8, ATP2B1,
HEY2, SLC12A1, DIAPH3, GJB4, ACTB, CABP2, KCNQ5, FGF10, THRB, CPXM2, HMX2, CLCNKB, PDYN, PRDM7, TMC3, TSPEAR, LFNG, ISL1, CDKN1B, ELMOD3, CIB2, SLC17A7, PTK7, KNCN, AQP6,
TXNRD2, LHFPL3, DNER, VANGL1, MIR183, ELP1, PCDH11Y, HPN, PROX1, RIMBP2, CCDC50, PCDH11X, DVL2, MIR96, PDZK1IP1, TAC1, MISP, EFNB2, AQP1, MYO1B, KCNQ2, AIFM1, GLS, TRPV1, SCNN1A,
FGF1, FGF2, HCN4, OTX2, MARVELD2, KCNA10, MGAM, MYH9, HCN2, FGFR1, AQP3, VAMP1, BAX, ALYREF, TRPC3, SHH, ELMOD1, SYT2, SIX1, GPX1, SDF4, PAX3, POU4F2, GJA1, FGF3,
FOS, GPX4, MYLK, RYK, DONSON, NR3C1, GAP43, SLC7A14, CNOT12, KCNK6, GAD2, HSPA4L, GLS2, SRRM4, FSCN2, GPX5, AQP5, CLDN11, FXYD6, TFB1M, GUCY2C, AP1B1, NPR1, EMILIN2, CASP8,
OSBPL6, NEFL, SKP1, IGF1, HEY1, CLDN9, DNM2, EPB41, COL4A4, RAB8B, CHST15, EZR, CAT, PLBD1, PFN4, SHC2, MECOM, CEMIP, NOB1, MAP2, FOXG1, KLF10, SLC25A14, DNAAF1, EFNA2,
GRIA1, SUN1, AMER1, NOS1, HMOX1, PSAP, SLC26A2, TIMM8A, PLS3, EMG1, ASIC2, KCNQ3, SLC2A5, COL4A3, ENTPD2, MITF, TMEM126A, EML2, KIF9, PRPS1, EMILIN1, NRTN, SPTBN5, KCNMB1, PANX2,
NOS3, SLC26A6, TPM1, SYT1, MYO1H, MYO7B, LRP2, PFN2, PRKAR1A, CAST, KCNJ16, PFN1, EPS8L2, KCNA2, TH, ARSG, ANKRD22, ARHGAP12, HMX1, EDNRB, TRIM37, KCNC1, AQP7, ZNF239, ZNF233,
AKT1, SOX21, HSF1, FGFR2, ERGIC2, KIFBP, ANK1, NEFM, SYN1, ELMOD2, COL9A3, FTL, TBL1X, DECR1, PSPN, TNC, CDHR2, KCNE3, DBH, MKS1, PRICKLE1, KCNAB1, NPS, TRPV5, TJP1,
CNTF, HMG20B, PITPNM1, CDH1, ALG10B, UBE3B, CNGA4, ABR, S1PR2, MCOLN2, NTN1, P2RX4, MPZ, ZNF664, ARL5B, S100A6, TMPRSS5, ADCY2, CDKN1C, ANO8, NDP, FTH1, MYO3B, GLUL, XPA,
MSN, LMOD1, MYH1, CDKN2D, NEFH, PACSIN1, TBL1Y, KCNJ12, RBPJ, TUBA1A, FZD7, CELSR2, SLC4A11, LAMA3, NID1, POLG, OPA1, LGR5, CIDEB, ZAN, PITPNM3, CRCP, COQ6, PHEX, CHD7,
PITPNM2, SCAND2P, CAPNS1, COL9A1, ILDR1, CDC42, SCN8A, DVL1, SLC26A7, CHRNA1, TIMM8B, TTYH1, RPIA, TYR, NPTXR, RASGEF1A, PANX3, CARD6, ASIC1, IARS1, S100A1, TUB, TRPC7, TBK1, ZNF185,
SCRIB, LMX1A, XPC, CDH7, CLCNKA, SLC25A27, KCNA1, DNAJC5, GPX6, HOPX, SLC31A2, HIF1A, LGI2, CDH4, CELSR3, TWF2, EVI5, CEMIP2, ADAM23, RASGEF1B, GSR, TEKT2, GBX2, XIAP, TNFRSF1B,
ALB, GPSM2, MYCL, ADAM9, PKD2L1, GFAP, TP53, PANX1, FN1, EPB41L1, BCL2L1, ODC1, SKA1, FGF8, TRPV6, NUMB, IFT140, IFT52, CHRNG, CDH19, CACNA1F, TGFB1, NOG, CDH20, TFF3,
WIPF2, CABP5, CDHR1, ATP8B1, SLC7A5, ATP2B3, RYR1, EFS, KIF3C, INS, DUOX2, SYT4, TBCE, GJC2, ADCY9, PRKG1, NINL, RIPOR2, SLC12A7, RAB15, PAK5, ENO2, GFI1B, COL2A1, SSTR1,
PKD1L3, UBIAD1, LSS, ANXA5, GRIN2B, NPPA, SNN, ATP8A2, P2RX7, DFFB, VASP, PCDH18, SLC26A3, CNGA3, CASP6, DACH1, UNC45A, NECTIN1, ATP1A4, ESR1, PDCD5, GSTT4, GSTT1, IFT172, TRPV2,
FZD9, NOXO1, SOBP, NOTCH3, COL11A1, MAP4, KCTD5, CPLX3, P2RX1, CA2, GSN, DUOX1, P2RX3, SPRY3, DLX5, CAMK2B, KCTD12, BTD, CLMP, CNGA2, GSTM1, DICER1, HOXA1, FZD1, WNT7A,
EDNRA, P2RY2, P2RY6, CALCB, TRPM1, SCN10A, AVPR2, PXK, LIG3, NR2F1, EHD4, HPCA, VAMP2, CDH2, RGS9BP, ADAM22, KCNA5, PYCR1, CGN, MBP, SYNJ2, ATP1B2, TGFB3, DES, GSTA4,
ANO3, HES6, ESRRB, SLC25A16, SCNN1G, SIK3, GRIN2A, AGO2, TOB1, SHROOM2, GYG1, KRT18, ADAM28, TBX18, BTAF1, AGPS, NOTCH4, EFNB3, CAPRIN1, CIB1, NGEF, FLT1, AVP, ARHGAP17, EDN3,
PCNA, HSPA1A, NRARP, WNT11, RIC3, NTS, CBLN1, TBX1, MAP3K9, MNX1, SPTB, DUSP9, MSX1, CAMK2G, NSF, PROK2, PEF1, EFNB1, RIMS2, TAP1, SGK1, CARD10, KCNK1, BMP8A, DACH2,
GSTA3, SCN11A, KL, TRIM33, PLEKHG4, KIF3A, NLRP4, NMRK2, APPL1, DLG3, EPHB1, BLOC1S6, ATP1A1, FZD2, IFT57, FCHSD2, LMO4, SLC2A1, MBTPS1, KCNA6, SLC16A6, BMP7, MYO5A, MRI1, NPR3,
RAC3, ESR2, CYP26A1, SDSL, TJP2, RAC1, UNC45B, WNT5A, SEMA6B, CLDN12, TAOK1, VSX1, PODN, METTL13, PARD6B, ENOX1, TNF, AXIN2, SMARCC2, RGS18, PTCH1, SPNS2, ERG, CEBPG, PENK,
CACNA1H, FAT3, DIO2, CYP26B1, PSMC3IP, ODF2, CASK, GNAT2, PRDX3, TRPM4, S100A5, OLFM1, ST3GAL5, FKBP8, ENTPD5, PTGFR, DDR1, TSPAN1, GCLC, GSDMA, PDE6C, CSMD1, EHD2, KCNN2, MAP1S,
CNGB1, SLC4A7, SLC22A2, DDOST, DNM3, FZD4, CPLX1, CAPN2, GNB5, UBE2K, SNCB, GJC3, PLCB1, SIRT4, CLASP2, CEP104, RND1, ATP8A1, METRN, EPHB2, GRIA2, COBL, GPR139, S100A3, TRADD,
DLX3, GTF2IRD1, FASLG, NOP2, ID3, KCNB1, RSPO2, CRIP2, PCDH17, ARSA, SEMA6D, SSTR2, IRF6, PCDH7, PCDH9, SORT1, OPRK1, ACER3, SLC44A1, PLCE1, MBNL2, KRT86, MPP3, NTSR1, NEDD4L,
INPP5A, FZR1, SLC19A2, PDLIM1, MEOX2, NEDD4, CREB1, NHERF2, PNPT1, ANO6, MAP4K4, MRAP, BTG3, HCN3, RIPK3, UBE2S, RAB3B, EFNA3, RBX1, KCNC2, DSTN, COQ9, ASIC3, GRIK1, RET,
S1PR5, ERBB3, PYCARD, SIX6, HMOX2, ID1, GTF2I, RAB11B, LHX4, LMO3, CACNA1D, TNS2, RYR3, HOXB1, PLLP, EPHA1, ALG11, ARL2, MAP1B, MCOLN1, CYLD, IL1R2, CASP7, MEF2D, COL4A1,
PRKCH, RDH10, ERC1, PCLO, SLC16A7, RIMS1, SULT4A1, A4GALT, C4A, SYT7, FAT4, P2RY1, VAPA, EEF1A1P6, BDP1, CD84, NQO2, SLC38A1, GAS2, UNC13B, TOMM20, MVD, DGAT2L6, TRPM8, SGK3,
EPOR, CLDN18, SLC31A1, IMMT, EHD1, EEF1A1, OCLN, AK2, ENTPD8, GRM8, SSTR5, MAPRE2, PIK3R1, NHERF1, RIPK1, ANTXR2, SLC8A2, SLC38A2, MDK, KLHL2, DCLK1, LSR, MT1A, SLC18A3, PRDM16,
ATP2A3, HEYL, RPL13A, TLK2, GFRA1, BIN1, TAB1, IGBP1, PDE9A, NCBP1, HES1, ADRB1, WFS1, CAMK4, TRPV3, MCL1, SLC1A1, SHF, SPTBN1, PHF12, SDHA, GRIA3, KIF17, PCDH1, KIF3B,
S1PR3, DST, SPAG6, FGF5, KARS1, BHMT, TRPC1, SYPL1, DNAI1, ALDH1A2, ITGA8, POU1F1, TPSG1, HYLS1, CAMLG, CYP26C1, ICAM1, PAX8, GRIP1, LHX3, SNCG, DCT, SQLE, KLF7, SCNN1B,
ATP2A2, DLG1, ATP11A, TNFRSF1A, SELENOM, SIRT6, MAPKAPK2, BBS4, RB1, SIGLEC10, CACNA1G, ACOT7, SEC24B, MON1A, DIO3, SOX3, HES7, CLDN7, DLK1, ETFA, HSD11B2, ERBB4, CLCN5, TRPC5, LRRC4C,
SYNJ1, SSTR3, MBNL1, EPB41L2, SNX9

Gene set: cochlea
A division of the bony labyrinth of the inner ear of higher vertebrates that is usually coiled like a snail shell and is the seat of the hearing organ. (BRENDA Tissue and Enzyme Source Ontology, BTO_0000267)
